Organism: Homo sapiens
Source: miEAA, miRPathDB GO Cellular component mature

microRNAs (2):
- hsa-miR-331-3p
- hsa-miR-324-5p

microRNA set: proteasome activator complex
